oxidoreductase complex
Pseudomonas aeruginosa PAO1, Gene Ontology annotations

Any protein complex that possesses oxidoreductase activity.

Identifier: GO:1990204
Synonyms: oxidation-reduction complex; redox complex
Parent terms: is a catalytic complex
Child terms with annotated genes: glycine cleavage complex (5); ribonucleoside-diphosphate reductase complex (2); cytochrome o ubiquinol oxidase complex (2); nitrate reductase complex (4); formate dehydrogenase complex (3); glycolate oxidase complex (1); NADH dehydrogenase complex (13); fatty acid beta-oxidation multienzyme complex (1); alpha-ketoacid dehydrogenase complex (4); respiratory chain complex III (1); respiratory chain complex IV (2); ferroxidase complex (1); FMN reductase complex (1)
Aspect: cellular component
Evidence codes: IBA biological aspect of ancestor

Genes annotated directly (2):
- PA3493 (electron transport complex subunit G): part of, IBA
- mucC (positive regulator for alginate biosynthesis MucC): part of, IBA

Further genes annotated to more specific terms (40):
narH PA4796 coxA nuoD PA4150 nrdA gcvH1 PA1883 fdnG nuoB nuoL cyoD gcvT2 nuoK nuoM gcvT narG fadB aceF PA4430 nuoA2 glcD cyoC nuoE sucA
PA3446 fdnH napA sucB gcvH2 narI nuoN PA5248 nuoI nuoH coIII fdnI nuoF nuoJ nrdB
